Transcription factor: ZNF343 (zinc finger protein 343)
Species: Homo sapiens
Database: TransmiR v3, ChIP-seq

Level 1: binding at a predicted promoter (11):
hsa-mir-12136, hsa-mir-1302-10, hsa-mir-1302-3, hsa-mir-130a, hsa-mir-140, hsa-mir-4485, hsa-mir-4688, hsa-mir-4793, hsa-mir-5584, hsa-mir-6859-2, hsa-mir-7-3

Level 2: binding at a promoter supported by high-throughput data (6):
hsa-mir-1253, hsa-mir-3680-1, hsa-mir-4503, hsa-mir-5001, hsa-mir-6859-3, hsa-mir-762
